# chrX 158148161 158158963

Organism: Rattus norvegicus
Source: miEAA, miRBase Cluster precursor

microRNAs (7):
rno-mir-322-1, rno-mir-351-1, rno-mir-450a, rno-mir-450b-1, rno-mir-503-1, rno-mir-542-1, rno-mir-542-2
